Organism: Homo sapiens
Source: Enrichr library PFOCR Pathways 2023
Set type: genes read from a pathway figure of a published paper
Resource: https://pfocr.wikipathways.org/

Genes (13):
E2F4, PITX2, ROCK1, SMAD1, SMAD2, SMAD3, SMAD5, SMAD6, SMAD7, SMURF1, SMURF2, SP1, TGFBR1

Gene set: PMC6827427 F6
Study: PMC6827427
